# Osteogenesis imperfecta

Organism: Homo sapiens
Source: Enrichr library Rare Diseases AutoRIF ARCHS4 Predictions
Set type: genes associated with a disease
Resource: https://amp.pharm.mssm.edu/geneshot/

Genes (200):
TGFBI, TEAD1, VASN, GALNT2, SORBS3, FERMT2, RCN3, COL4A2, MYOF, MGAT4B, OSMR, SLC4A2, NAGLU, SNX33, PCOLCE, SSC5D, MFGE8, PRRX1, LMNA, COL1A1, LAMA4, FAM114A1, SELENON, COL3A1, NUCB1,
KIRREL1, KANK2, CDH11, EVC, CCN2, PTK7, SURF4, PRRX2, MOGS, SYDE1, PXDN, SLC12A4, PARVA, ITGA11, PLOD2, RRAS, GPR107, SHC1, HTRA1, TIMP2, COL6A1, SCARF2, BGN, DDR2, THBS2,
SLC39A13, CREB3L1, GNG12, CRTAP, HDLBP, COL6A2, CHPF, MRGPRF, NOMO1, SLC39A14, RRBP1, IGFBP6, TWIST2, CTHRC1, LTBP1, CLMP, CKAP4, HEG1, CYB5R3, ACTN4, COL5A2, MRC2, EFEMP2, SH3BP4, MAP4,
EMILIN1, COL18A1, MXRA7, SERPINH1, TSPAN4, FBLN5, FKBP10, TPM4, ADAM9, ITGB1, KDELR2, FBN1, ISLR, SH3PXD2B, EXT2, SEC61A1, SEC24D, TSPAN9, SPARC, FSTL1, MMP14, DKK3, JCAD, EPAS1, ITGB5,
RECK, CCN1, NID2, COL5A1, MYO1C, STC2, CD276, COL12A1, GAS6, NIBAN2, VEGFC, MXRA5, POFUT2, GANAB, CRIM1, LASP1, PLOD3, ADGRA2, EXT1, LAMB2, TNS3, NOMO2, MXRA8, ADAMTS2, PDGFRB,
TMEM214, ABL1, TMEM63B, LOXL1, TRAM2, SH3PXD2A, IGFBP4, BCAR1, LAMP1, LAMC1, BOK, ZDHHC5, CD151, FLNA, ANO6, COL1A2, ZC3H7B, CALU, LRP1, MYO1B, H6PD, LOX, EHD2, KIF1C, NDST1,
PLOD1, COL16A1, PLXNB2, ANGPTL2, COPZ2, ATRN, ANTXR1, FN1, TAGLN, CAVIN1, CLIC4, ITGAV, COL6A3, ITGBL1, GPC1, FNDC3B, AC090094.1, CHPF2, PXDC1, RAB11FIP5, CDC42BPB, MARVELD1, MYL9, ARHGEF17, FRMD6,
LTBP2, CD248, CALD1, P3H3, OAF, DAG1, SLC39A7, LAMB1, NID1, C1R, CDC42EP1, BMP1, C1S, MMP2, NFE2L1, CCDC80, FBLN2, FKBP9, LMO7, LOXL2, SDF4, P4HB, CD81, CNOT12, ACTN1
